Organism: Homo sapiens
Source: Harmonizome dataset GeneRIF Biological Term Annotations
Set type: biological term
Association: gene-biological term associations from literature-supported statements describing functions of genes
Measurement: association by literature curation

Genes (298):
ABCA1, ABCG1, ABI3BP, ACE2, ADAM17, ADAMTS13, ADIPOQ, ADRB1, AGER, AGT, AICDA, AK1, AKT1, ALOX5, ANK1, APH1A, APOA1, APOB, APOE, APOH, APP, AQP1, ASS1, ATM, ATP2A2,
ATR, BCL2, BCL2L1, BDNF, BIRC6, BMP4, BRCA1, BRCA2, CAMP, CCL5, CCND3, CCR5, CCR7, CD200, CD200R1, CD24, CD27, CD44, CD55, CDC25A, CDKN1A, CDKN1B, CDKN1C, CDKN2A, CDKN2D,
CETP, CGRRF1, CHUK, CLEC4A, CR2, CRP, CSNK2A1, CTLA4, CXCL1, CXCL12, CXCR3, CYP19A1, CYP1B1, CYP2C8, CYP2J2, CYP2R1, DCN, DDIT3, DIABLO, DKK1, DMBT1, DNASE1, DRD4, DUSP1, EDN3,
EDNRB, EEF1A1, EGF, EGFR, EGR1, EIF4A1, EPHA2, EPO, ERBB2, ERCC6, ESR1, ESR2, EXO1, EZR, F10, F2, F2RL1, F3, F5, FAS, FASLG, FCGBP, FGA, FKBP1B, FZD2,
GABBR1, GALNT3, GBP1, GC, GLIS2, GP6, GPR87, GPX4, GRK2, GSTP1, HAVCR1, HDAC5, HGF, HIF1A, HIPK2, HMGB1, HMGCL, HMOX1, HSPA1A, HSPA1B, HSPA4, HSPB1, HTATIP2, ICOS, IFNG,
IGF1R, IGFBP4, IKZF1, IL13, IL15, IL22, IL5, IL6, IL6R, ING1, IQGAP1, ISG15, ITGAV, ITGB2, ITGB3, ITPA, JUNB, KCNH1, KCNH2, KCNN4, KDM3A, KIT, KLF2, KLF4, KNG1,
KRT12, LAMC2, LEP, LEPR, LGALS3, LMNA, LOX, LOXL2, LRRK2, LTBR, MAP2K1, MAP3K5, MAPK1, MAPT, MC4R, MFAP4, MFN2, MGP, MIR181A1, MLC1, MME, MMP1, MMP2, MMP9, MPO,
MTF1, MTHFR, MUC5AC, MVP, NBN, NCEH1, NEDD4L, NFE2L2, NOS3, NOTCH1, NOX4, NPHS2, NQO1, NR1H3, NR1H4, NR4A1, NSMCE2, NUCB2, NUDT5, OCLN, OLR1, PARK7, PCA3, PDCD4, PDGFD,
PGF, PIK3CA, PIN1, PLAUR, PLCG1, PLK1, PNKP, POLG, PON1, PPARD, PPARG, PPP1R12A, PRDX2, PRDX4, PRG4, PRKCA, PRKCZ, PRMT5, PRNP, PROM1, PSEN1, PSMB5, PTEN, PTGS2, PTHLH,
PTK2, PTP4A3, PTPN1, PYCARD, RAC1, RB1, REG3A, RET, RIOX2, RPSA, RRM2B, RTN3, RUVBL2, RYR2, S100A6, S1PR2, SEPHS1, SERPINE1, SERPINF1, SHBG, SHC1, SHH, SI, SIRT1, SLC29A1,
SLC30A8, SLC6A3, SLC8A2, SLC8A3, SMC5, SMC6, SNCA, SOD1, SOD2, SOD3, SP1, SPHK1, SPP1, SRXN1, SSTR3, STAT1, STAT3, STK11, TES, TFAM, TFAP2A, TFAP2B, TGFB1, TGFBR3, THEM4,
TIMD4, TLR4, TLR9, TNF, TNFAIP3, TNFAIP6, TNFRSF11A, TNFRSF11B, TNFSF10, TNFSF11, TNFSF14, TP53, TP63, TP73, UGT1A6, WNT3A, WNT5A, XIAP, XPC, XRCC4, YBX1, YY1, ZMAT3

Gene list: prevention
